Organism: Homo sapiens
Source: Harmonizome dataset Pathway Commons Protein-Protein Interactions
Set type: interacting protein
Association: protein-protein associations from low-throughput or high-throughput protein-protein interaction data
Measurement: association by data aggregation

Genes (90):
ADAMTSL4, CBL, CBLB, CBLC, CRIP2, CRMP1, CSTB, CTNNA3, CTSB, DGCR6, DNM2, DYRK1A, EGF, EGFR, EGLN1, EGLN2, EGLN3, ELAVL1, ERBB2, ERBB3, ERBB4, FAM219A, FBN1, FGFR1, FGFR2,
FGFR3, FGFR4, FRS2, GPRIN2, GRAP, GRB2, HGS, HRAS, ITSN1, KDM1A, KIF1A, KRTAP4-12, MAPK1, MAPK3, MKNK1, MKNK2, NEDD4, NR1H2, NUBP1, OTX1, PIK3C2A, PIK3C2B, PIK3C3, PIK3CA, PIK3CB,
PIK3CD, PIK3CG, PLCG1, PLCG2, PLSCR1, PPP2CA, PPP2CB, PPP2R1A, PRKAB2, PTPN1, PTPN11, PTPN6, RAF1, RASA1, RASA2, RASA4, RASA4B, RTF2, SDHB, SEMA5B, SH3KBP1, SHC1, SHC3, SIAH2, SOS1,
SOS2, SPRY1, SPRY4, SRC, TESK1, TRAF2, TRIM51, UBASH3A, UBC, UBR1, VHL, VPS25, VPS36, ZBTB16, ZNF266

Set: SPRY2
sprouty homolog 2 (Drosophila). This gene encodes a protein belonging to the sprouty family. The encoded protein contains a carboxyl-terminal cysteine-rich domain essential for the inhibitory activity on receptor tyrosine kinase signaling proteins and is required for growth factor stimulated translocation of the protein to membrane ruffles. In primary dermal endothelial cells this gene is transiently upregulated in response to fibroblast growth factor two. This protein is indirectly involved in the non-cell autonomous inhibitory effect on fibroblast growth factor two signaling. The protein interacts with Cas-Br-M (murine) ectropic retroviral transforming sequence, and can function as a bimodal regulator of epidermal growth factor receptor/mitogen-activated protein kinase signaling. This protein may play a role in alveoli branching during lung development as shown by a similar mouse protein. [provided by RefSeq, Jul 2008] (NCBI Entrez Gene Database, 10253)
Link: http://www.ncbi.nlm.nih.gov/gene/10253
